GO term: postsynaptic neurotransmitter receptor activity
Species: Xenopus laevis
Database: Gene Ontology annotations
Description: Neurotransmitter receptor activity occurring in the postsynaptic membrane during synaptic transmission.
Identifier: GO:0098960
Synonyms: neurotransmitter receptor activity involved in chemical synaptic transmission
Parent terms: is a neurotransmitter receptor activity
Child terms with annotated genes: dopamine neurotransmitter receptor activity (9); acetylcholine receptor activity (9); acetylcholine-gated monoatomic cation-selective channel activity (16)
Aspect: molecular function
Evidence codes: IEA electronic annotation

Genes annotated directly (1):
- chrne.L (cholinergic receptor, nicotinic epsilon L homeolog): enables, IEA

Further genes annotated to more specific terms (33):
- drd1c.L (D(1C) dopamine receptor L homeolog)
- drd1.S (dopamine receptor D1 S homeolog)
- chrm2.L (cholinergic receptor, muscarinic 2 L homeolog)
- chrna1.S (cholinergic receptor, nicotinic alpha 1 S homeolog)
- chrm4.L (cholinergic receptor, muscarinic 4 L homeolog)
- chrnb1.L (cholinergic receptor, nicotinic beta 1 L homeolog)
- chrna1.2.L (cholinergic receptor, nicotinic, alpha 1 (muscle), gene 2 L homeolog)
- chrna2.L (cholinergic receptor, nicotinic alpha 2 L homeolog)
- chrm5.S (cholinergic receptor, muscarinic 5 S homeolog)
- chrnb2.S (cholinergic receptor nicotinic beta 2 subunit S homeolog)
- chrnb3.L (cholinergic receptor, nicotinic beta 3 L homeolog)
- drd1c.S (D(1C) dopamine receptor S homeolog)
- drd5.S (dopamine receptor D5 S homeolog)
- chrnb3.S (cholinergic receptor, nicotinic beta 3 S homeolog)
- drd2.S (dopamine receptor D2 S homeolog)
- chrm1.S (cholinergic receptor, muscarinic 1 S homeolog)
- chrna4.L (cholinergic receptor, nicotinic alpha 4 L homeolog)
- chrng.L (cholinergic receptor, nicotinic gamma L homeolog)
- chrna2.S (cholinergic receptor, nicotinic alpha 2 S homeolog)
- chrm4.S (cholinergic receptor, muscarinic 4 S homeolog)
- chrnd.L (cholinergic receptor, nicotinic delta L homeolog)
- drd2.L (dopamine receptor D2 L homeolog)
- chrna4.S (cholinergic receptor, nicotinic alpha 4 S homeolog)
- drd1.L (dopamine receptor D1 L homeolog)
- drd5.L (dopamine receptor D5 L homeolog)
- chrna1.L (cholinergic receptor, nicotinic alpha 1 L homeolog)
- chrm1.L (cholinergic receptor, muscarinic 1 L homeolog)
- chrm3.L (cholinergic receptor, muscarinic 3 L homeolog)
- chrna7.S (cholinergic receptor, nicotinic alpha 7 S homeolog)
- chrm5.L (cholinergic receptor, muscarinic 5 L homeolog)
- chrna7.L (cholinergic receptor, nicotinic alpha 7 L homeolog)
- chrm2.S (cholinergic receptor, muscarinic 2 S homeolog)
- drd4.S (dopamine receptor D4 S homeolog)
